Organism: Mus musculus
Source: Gene Ontology annotations
Aspect: cellular component
Evidence codes: IEA electronic annotation

Genes annotated directly (1):
- Col6a3: located in, IEA

Further genes annotated to more specific terms (36):
Col10a1 Col11a1 Col11a2 Col12a1 Col14a1 Col16a1 Col1a1 Col1a2 Col20a1 Col22a1 Col24a1 Col27a1 Col2a1 Col3a1 Col4a1 Col4a2 Col4a3 Col4a4 Col4a5 Col4a6 Col5a1 Col5a2 Col5a3 Col6a1 Col6a2
Col6a4 Col6a5 Col6a6 Col7a1 Col8a1 Col8a2 Col9a1 Col9a2 Col9a3 Dcn Lum

GO term: complex of collagen trimers
A complex of collagen trimers such as a fibril or collagen network.
Identifier: GO:0098644
Synonyms: Supramolecular aggregate of collagen; Supramolecular collagen assembly
Parent terms: is a supramolecular complex
Child terms with annotated genes: fibrillar collagen complex (12); complex of network-forming collagens (9); collagen beaded filament (6); collagen anchoring fibril (1); FACIT collagen complex (8)
